regulation of cell morphogenesis involved in differentiation (GO:0010769)
Caenorhabditis elegans, WormEnrichr library GO Biological Process 2018

Set type: genes annotated to a Gene Ontology biological process

Genes (16):
- bicd-1 (Protein bicaudal D homolog)
- dhc-1 (Dynein heavy chain, cytoplasmic)
- dli-1 (Dynein light intermediate chain)
- dma-1 (LRRCT domain-containing protein)
- dnc-1 (Dynactin subunit 1;Dynein associated protein domain-containing protein)
- hecw-1 (E3 ubiquitin-protein ligase hecw-1)
- kpc-1 (Furin-like protease kpc-1)
- max-2 (Serine/threonine-protein kinase max-2;non-specific serine/threonine protein kinase)
- mnr-1 (Menorin)
- pak-1 (Serine/threonine-protein kinase pak-1)
- pak-2 (Serine/threonine-protein kinase pak-2)
- sax-7 (Fibronectin type-III domain-containing protein;Neuroglian)
- unc-116 (Kinesin heavy chain)
- unc-37 (Transcription factor unc-37)
- unc-4 (Homeobox protein unc-4)
- Y92H12A.2 (E3 ubiquitin-protein ligase;HECT-type E3 ubiquitin transferase)
